# ZNF790

Organism: Homo sapiens
Source: miEAA, miRTarBase mature

microRNAs (43):
- hsa-miR-1250-5p
- hsa-miR-1273h-5p
- hsa-miR-1287-5p
- hsa-miR-1288-5p
- hsa-miR-149-3p
- hsa-miR-30b-3p
- hsa-miR-30c-1-3p
- hsa-miR-30c-2-3p
- hsa-miR-3122
- hsa-miR-3135b
- hsa-miR-3191-5p
- hsa-miR-3197
- hsa-miR-335-5p
- hsa-miR-3689a-3p
- hsa-miR-3689b-3p
- hsa-miR-3689c
- hsa-miR-3692-5p
- hsa-miR-3913-5p
- hsa-miR-3929
- hsa-miR-4478
- hsa-miR-450a-1-3p
- hsa-miR-4649-3p
- hsa-miR-4728-5p
- hsa-miR-4764-5p
- hsa-miR-485-5p
- hsa-miR-5571-5p
- hsa-miR-6071
- hsa-miR-6513-5p
- hsa-miR-665
- hsa-miR-6728-3p
- hsa-miR-6765-5p
- hsa-miR-6779-5p
- hsa-miR-6780a-5p
- hsa-miR-6785-5p
- hsa-miR-6788-5p
- hsa-miR-6799-5p
- hsa-miR-6883-5p
- hsa-miR-6884-5p
- hsa-miR-7106-5p
- hsa-miR-7112-5p
- hsa-miR-7160-5p
- hsa-miR-887-5p
- hsa-miR-93-3p
